Organism: Homo sapiens
Source: DrugCentral

Targets (8):
- AR (androgen receptor): pKi 7.4; nuclear hormone receptor
- CYP2C19 (cytochrome P450 family 2 subfamily C member 19): pIC50 5.523; enzyme
- ESR2 (estrogen receptor 2): pEC50 5.48; nuclear hormone receptor
- NR1I2 (nuclear receptor subfamily 1 group I member 2): nuclear hormone receptor
- NR3C1 (nuclear receptor subfamily 3 group C member 1): pIC50 6.227; nuclear hormone receptor
- NR3C2 (nuclear receptor subfamily 3 group C member 2): antagonist; mechanism of action; pIC50 9.884; nuclear hormone receptor
- PGR (progesterone receptor): pEC50 6.029; nuclear hormone receptor
- SLC47A1 (solute carrier family 47 member 1): pIC50 4.73; transporter

Compound: spironolactone
